ATP metabolic process
Dictyostelium discoideum, Gene Ontology annotations

The chemical reactions and pathways involving ATP, adenosine triphosphate, a universally important coenzyme and enzyme regulator.

Identifier: GO:0046034
Synonyms: ATP metabolism
Parent terms: is a nucleoside triphosphate metabolic process; is a purine ribonucleotide metabolic process; is a purine ribonucleoside triphosphate metabolic process
Child terms with annotated genes: glycolytic process (13); ATP biosynthetic process (10); ATP generation from poly-ADP-D-ribose (1)
Aspect: biological process
Evidence codes: IEA electronic annotation; IMP mutant phenotype

Genes annotated directly (1):
- midA (DUF185 family protein): acts upstream of or within, IMP PMID:16507593

Genes annotated directly: involved in, IEA (5):
adkA, vatA, atp5b, vatB, atp1

Further genes annotated to more specific terms (22):
atp5C1 atp5D atp5e atp5O atp6 atp9 DDB_G0268360 DDB_G0280831 DDB_G0281523 enoA enoB fba glk gpdA gpi gpmA parG pfkA pgkA pyk snfA tpiA
